# decreased retinal photoreceptor cell number

Organism: Mus musculus (genes given as human orthologs)
Source: Harmonizome dataset MPO Gene-Phenotype Associations
Set type: phenotype
Association: gene-phenotype associations from phenotyping studies of knockout mice
Measurement: association by various assays depending on phenotype

fewer than the expected number of rods and/or cones (Mammalian Phenotype Ontology, MP_0001327)

Genes (43):
AIPL1, ATOH7, ATP8A2, ATXN7, C1QTNF5, CHM, CLCN3, CLN3, CNGA3, CNGB1, CNGB3, CRB1, FOS, GDF11, GUCA1A, GUCY2D, MERTK, MITF, NDP, NRL, NXNL1, NXNL2, OAT, OTX2, PDE6A,
PDE6B, PDE6C, PDE6G, PRPH2, RD3, RHO, RLBP1, RP1, RP1L1, RPGR, RS1, SEMA4A, SLC4A7, STRA6, TUB, TULP1, TYR, VLDLR

Link: http://www.informatics.jax.org/searches/Phat.cgi?id=MP:0001327
